microRNA set: E-box binding
Species: Mus musculus
Database: miEAA, miRPathDB GO Molecular function mature

microRNAs (1):
- mmu-miR-210-3p
